# arachidonate 5-lipoxygenase activity

Organism: Homo sapiens
Source: Gene Ontology annotations
Aspect: molecular function
Evidence codes: IBA biological aspect of ancestor; IDA direct assay; IEA electronic annotation; TAS traceable author statement

Catalysis of the reaction: (5Z,8Z,11Z,14Z)-eicosatetraenoate + O2 = H2O + leukotriene A4.

Genes annotated directly (1):
- ALOX5 (arachidonate 5-lipoxygenase): enables, IDA PMID:19022417; IDA PMID:21233389; IDA PMID:22516296; IDA PMID:23246375; 7 more

Identifier: GO:0004051
Parent terms: is a oxidoreductase activity, acting on single donors with incorporation of molecular oxygen, incorporation of two atoms of oxygen
